Organism: Mus musculus
Source: MSigDB 2026.2.Mm, Mammalian Phenotype Ontology

Members (9):
Snap25 Adgrl1 Mapk8ip2 Sstr1 Tafa5 Slc17a8 Nos1 Nrxn1 Gdi1

Gene list: MP_DECREASED_SYNAPTIC_GLUTAMATE_RELEASE
reduced secretion across synapses of the major excitatory neurotransmitter of the central nervous system (CNS), which acts through both ligand gated ion channels (ionotropic receptors) and G protein-coupled (metabotropic) receptors
Exact source: MP:0004495
